Organism: Mus musculus
Source: miEAA, NPInter mature

microRNAs (8):
mmu-miR-1907, mmu-miR-378a-3p, mmu-miR-6386, mmu-miR-365-3p, mmu-miR-103-3p, mmu-miR-532-5p, mmu-miR-107-3p, mmu-miR-6339

microRNA set: NONMMUG041950
